FBN2 (Homo sapiens): relations recorded in curated interaction databases

FBN2 interacts with ADAMTSL1 (IntAct/BioGRID) [PMID 28514442, 33961781]; ADAMTSL5 (IntAct) [PMID 23010571]; AURKA (BioGRID) [PMID 26186194, 33961781]; BRD1 (BioGRID) [PMID 31753913]; CUL3 (BioGRID) [PMID 35563538]; DEFB125 (BioGRID) [PMID 33961781]; DISC1 (IntAct/BioGRID) [PMID 29961565]; DUSP10 (BioGRID) [PMID 28675297]; EGFR (BioGRID) [PMID 35384245]; EGLN3 (IntAct/BioGRID) [PMID 26972000]; ELN (BioGRID/HPRD) [PMID 10825173]; FBN1 (IntAct/HPRD) [PMID 10359653, 25034023]; FBXO2 (BioGRID) [PMID 33961781]; FBXO6 (BioGRID) [PMID 22268729]; FN1 (IntAct) [PMID 25034023]; FOXD4L6 (IntAct/BioGRID) [PMID 26186194, 28514442, 33961781]; FRMD6 (IntAct) [PMID 28514442]; GREM2 (BioGRID) [PMID 33961781]; HOOK1 (BioGRID) [PMID 28718761]; HRG (BioGRID) [PMID 33961781]; HTT (IntAct) [PMID 17500595]; IGFL3 (BioGRID) [PMID 33961781]; INSR (IntAct/BioGRID) [PMID 35384245]; KLF8 (IntAct/BioGRID) [PMID 35140242]; KLKB1 (BioGRID) [PMID 33961781].
FBN2 interacts with LTBP1 (IntAct/HPRD) [PMID 12429738]; LTBP2 (BioGRID) [PMID 33961781]; LYPD4 (IntAct/BioGRID) [PMID 28514442, 33961781]; MATN2 (BioGRID/HPRD) [PMID 12180907]; MFAP2 (HPRD) [PMID 15044481]; MFAP5 (BioGRID/HPRD) [PMID 12122015, 33961781]; NLRP12 (IntAct) [PMID 32226298]; NOTCH2 (BioGRID) [PMID 33961781]; NTN5 (BioGRID) [PMID 33961781]; NUDCD1 (IntAct) [PMID 29021621]; PDIA4 (BioGRID) [PMID 34079125]; PLK1 (BioGRID) [PMID 25659891]; PRDM1 (IntAct/BioGRID) [PMID 35140242]; PRG2 (BioGRID) [PMID 26186194, 33961781]; PRG3 (IntAct/BioGRID) [PMID 28514442, 33961781]; PTEN (BioGRID) [PMID 15717329]; RNF4 (BioGRID) [PMID 29180619]; RPL10 (BioGRID) [PMID 33961781]; SFRP4 (BioGRID) [PMID 26186194]; SMAD2 (BIND/HPRD) [PMID 15231748]; SP1 (IntAct/BioGRID) [PMID 35140242]; SP7 (IntAct/BioGRID) [PMID 35140242]; ST14 (BioGRID) [PMID 33961781]; TAFA3 (IntAct/BioGRID) [PMID 28514442, 33961781]; TGOLN2 (BioGRID) [PMID 35696571].
FBN2 interacts with THBS1 (BioGRID) [PMID 18254948]; TRIM33 (BioGRID) [PMID 31753913]; TRIM37 (BioGRID) [PMID 32908313]; TRIM66 (BioGRID) [PMID 31753913]; TRIM67 (BioGRID) [PMID 36215168]; TRIM68 (BioGRID) [PMID 33961781]; VIRMA (BioGRID) [PMID 29507755]; VWCE (IntAct/BioGRID) [PMID 28514442, 33961781]; WDR76 (BioGRID) [PMID 31353912]; WNT7A (BioGRID) [PMID 33961781]; ZFP41 (IntAct/BioGRID) [PMID 26186194, 28514442, 33961781]; ZNF224 (BioGRID) [PMID 33961781]; ZNF408 (IntAct/BioGRID) [PMID 28514442, 33961781]; ZNF8 (BIND) [PMID 15231748].